Compounds and their targets, DGIdb
Organism: Homo sapiens

TC-2216: CHRNB2 (inhibitor; ChEMBL); CHRNA4 (inhibitor; ChEMBL)
ABT-560: CHRNB2 (modulator; ChEMBL); CHRNA4 (modulator; ChEMBL)
EPIBATIDINE: CHRNB4 (DTC); CHRNA3 (DTC)
PHANTASMIDINE: CHRNB4 (DTC); CHRNA3 (DTC)
3-BENZHYDRYLQUINUCLIDINE: CHRNB4 (DTC); CHRNA3 (DTC)
LARAZOTIDE ACETATE: CHRNB4 (agonist; ChEMBL); CHRNA3 (agonist; ChEMBL)
PENTOLINIUM TARTRATE: CHRNB4 (inhibitor; ChEMBL); CHRNA3 (inhibitor; ChEMBL)
MECAMYLAMINE HYDROCHLORIDE: CHRNB4 (negative modulator; ChEMBL); CHRNA3 (negative modulator; ChEMBL)
PHTX-11: CHRND (inhibitor; GuideToPharmacology)
AILANTHINONE: CHUK (DTC)
2,6-DIDEHYDROPEPEROMIN B: CHUK (DTC)
GLAUCARUBINONE: CHUK (DTC)
6R-SENECIONYLCHAPARRIN: CHUK (DTC)
PEPEROMIN E: CHUK (DTC); NFKBIA (DTC)
PHA-408: CHUK (inhibitor; GuideToPharmacology); IKBKB (inhibitor; GuideToPharmacology)
Lancovutide inhaled: CLC (TTD)
IODINE I 131 TM-601: CLC (TTD)
MOXIDECTIN: CLC (TTD)
CHLOROTOXIN: CLC (TTD)
TOZULERISTIDE: CLC (TTD); MMP9 (TTD)
TALNIFLUMATE: CLCA1 (TdgClinicalTrial)
S-(-)CPP: CLCN1 (blocker; GuideToPharmacology)
S-(-)CPB: CLCN1 (blocker; GuideToPharmacology)
RK-023: CLCN2 (TTD)
CUSTIRSEN SODIUM: CLCN2 (TdgClinicalTrial); CLU (inhibitor; CancerCommons)
LUBIPROSTONE: CLCN2 (activator, potentiator; ChEMBL, GuideToPharmacology, TEND, TTD, TdgClinicalTrial)
COBIPROSTONE: CLCN2 (activator; ChEMBL)
GATX2: CLCN2 (blocker; GuideToPharmacology)
DIPHENYLAMINE-2-CARBOXYLIC ACID: CLCN2 (blocker; GuideToPharmacology); EHMT2 (DTC); LCK (DTC)
DESACETYLBUFOTALIN: CLCN3 (DTC)
BUFALIN: CLCN3 (DTC)
CINOBUFAGIN: CLCN3 (DTC); ATAD5 (DTC)
NS5818: CLCN7 (blocker; GuideToPharmacology)
3-PHENYL-CPP: CLCNKB (blocker; GuideToPharmacology); CLCNKA (blocker; GuideToPharmacology)
CAR-CLD18 T cell: CLDN18 (TTD)
ZOLBETUXIMAB: CLDN18 (antibody, binder; ChEMBL, GuideToPharmacology, TTD)
CLL1-specific gene-engineered T cells: CLEC12A (TTD)
CAR-T cells targeting CLL1: CLEC12A (TTD)
CLL1 CAR-T Cell: CLEC12A (TTD)
TEPODITAMAB: CLEC12A (antibody; GuideToPharmacology); CD3E (antibody; GuideToPharmacology)
